Organism: Homo sapiens
Source: Human Phenotype Ontology gene annotations

Genes with this phenotype in their diseases (1):
- CLPB (ClpB family mitochondrial disaggregase): neutropenia, severe congenital, 9, autosomal dominant (OMIM:619813, 10/10)

Phenotype: Myeloid maturation arrest
Chornic neutropenia arising from an impaired proliferation and maturation of myeloid progenitor cells in the bone marrow.
Identifier: HP:0410253
Synonyms: Myeloid maturation arrest in bone marrow
Parent terms: is a Bone marrow maturation arrest
